protein N-linked glycosylation
Saccharomyces cerevisiae S288C, Gene Ontology annotations

A protein glycosylation process in which a carbohydrate or carbohydrate derivative unit is added to a protein via the N4 atom of an asparagine residue.

Identifier: GO:0006487
Synonyms: protein amino acid N-linked glycosylation
Parent terms: is a glycoprotein biosynthetic process
Child terms with annotated genes: dolichol-linked oligosaccharide biosynthetic process (17); N-glycan processing (7)
Aspect: biological process
Evidence codes: IBA biological aspect of ancestor; IDA direct assay; IEA electronic annotation; IGI genetic interaction; IMP mutant phenotype; IPI physical interaction; ISS sequence or structural similarity; TAS traceable author statement

Genes annotated directly (35):
- ALG1 (chitobiosyldiphosphodolichol beta-1,4 mannosyltransferase): involved in, IMP PMID:6369318
- ALG5 (dolichyl-phosphate beta-glucosyltransferase): involved in, IMP PMID:18403407; TAS PMID:8076653
- ALG7 (UDP-N-acetylglucosamine--dolichyl-phosphate N-acetylglucosaminephosphotransferase): involved in, IMP PMID:15794922; IMP PMID:6096695
- ALG8 (dolichyl-P-Glc:Glc1Man(9)GlcNAc(2)-PP-dolichol alpha-1,3-glucosyltransferase): involved in, IMP PMID:3536907; IGI with WBP1 PMID:8016100
- ALG9 (dolichyl-P-Man:Man(6)GlcNAc(2)-PP-dolichol alpha-1,2-mannosyltransferase): involved in, IDA PMID:15987956; IBA
- ANP1 (Anp1p): involved in, IDA PMID:9430634; IMP PMID:9430634; IBA; IEA
- CAX4 (dolichyldiphosphatase): involved in, IMP PMID:10024662
- CWH41 (mannosyl-oligosaccharide glucosidase): involved in, IMP PMID:9363442; IBA; IEA
- DIE2 (dolichyl-P-Glc:Glc(2)Man(9)GlcNAc(2)-PP-dolichol alpha-1,2- glucosyltransferase): involved in, IMP PMID:9597543; IBA
- EOS1 (Eos1p): involved in, IMP PMID:17187761; IBA
- GNT1 (glucose N-acetyltransferase): involved in, IMP PMID:12651885; IBA
- KTR1 (alpha-1,2-mannosyltransferase KTR1): involved in, IGI with KTR3 PMID:9182588; IGI with KRE2 PMID:9182588
- KTR2 (mannosyltransferase KTR2): involved in, IMP PMID:8631921
- KTR4 (putative mannosyltransferase): involved in, ISS PMID:7975899
- KTR6 (putative mannosyltransferase): involved in, IMP PMID:9218445
- KTR7 (putative mannosyltransferase): involved in, ISS PMID:9878809
- MNN10 (alpha-1,6-mannosyltransferase): involved in, IMP PMID:23210626; IMP PMID:8991513; IBA
- MNN11 (alpha-1,6-mannosyltransferase): involved in, IMP PMID:23210626; IBA
- MNN4 (Mnn4p): involved in, IMP PMID:9023541
- MNN9 (mannosyltransferase complex subunit MNN9): involved in, IDA PMID:19249370; IDA PMID:9430634; IBA; IEA
- OCH1 (initiation-specific alpha-1,6-mannosyltransferase): involved in, IMP PMID:7649302; IBA
- OST1 (dolichyl-diphosphooligosaccharide--protein glycotransferase subunit OST1): involved in, IDA PMID:9015380; IDA PMID:9988747; IBA
- OST2 (dolichyl-diphosphooligosaccharide-protein glycotransferase): involved in, IMP PMID:7593165; IPI with OST3 PMID:9405463; IBA
- OST3 (dolichyl-diphosphooligosaccharide--protein glycotransferase OST3): involved in, IGI with OST6 PMID:10358084; IMP (has input PMT2) PMID:28598353; IPI with WBP1 PMID:9405463; IBA
- OST4 (olichyl-diphosphooligosaccharide--protein glycotransferase OST4): involved in, IMP PMID:8621712; IPI with OST3 PMID:9405463
- OST5 (dolichyl-diphosphooligosaccharide--protein glycotransferase subunit): involved in, IMP PMID:9135133; IPI with OST3 PMID:9405463
- OST6 (dolichyl-diphosphooligosaccharide--protein glycotransferase): involved in, IGI with OST3 PMID:10358084; IBA
- RFT1 (glycolipid translocation protein): involved in, ISS
- ROT1 (Rot1p): involved in, IGI with OST3 PMID:22492205; IPI with OST3 PMID:22492205
- STT3 (dolichyl-diphosphooligosaccharide--protein glycosyltransferase subunit STT3): involved in, IPI with OST3 PMID:9405463; IBA
- SWP1 (dolichyl-diphosphooligosaccharide-protein glycotransferase): involved in, IDA PMID:29466327; IPI with OST3 PMID:9405463
- VAN1 (Van1p): involved in, IDA PMID:9430634; IMP PMID:9430634; IBA
- VPS74 (Vps74p): involved in, IMP PMID:18410729
- WBP1 (dolichyl-diphosphooligosaccharide-protein glycotransferase): involved in, IPI with OST3 PMID:9405463; IEA; IBA
- YUR1 (mannosyltransferase YUR1): involved in, IMP PMID:8631921

Genes annotated directly: involved in, IBA (5):
ALG12, GDA1, HOC1, KRE5, SEC53

Further genes annotated to more specific terms (14):
- ALG14 (N-acetylglucosaminyldiphosphodolichol N-acetylglucosaminyltransferase anchoring subunit ALG14)
- ALG3 (dolichyl-P-Man:Man(5)GlcNAc(2)-PP-dolichol alpha-1,3-mannosyltransferase)
- DPM1 (dolichyl-phosphate beta-D-mannosyltransferase)
- GTB1 (Gtb1p)
- ALG13 (N-acetylglucosaminyldiphosphodolichol N-acetylglucosaminyltransferase catalytic subunit ALG13)
- KRE2 (alpha-1,2-mannosyltransferase KRE2)
- ALG2 (GDP-Man:Man(1)GlcNAc(2)-PP-dolichol alpha-1,3-mannosyltransferase)
- DFG10 (putative polyprenol reductase)
- ROT2 (glucan 1,3-alpha-glucosidase ROT2)
- ALG11 (alpha-1,2-mannosyltransferase ALG11)
- MNN14 (Mnn14p)
- MNN1 (alpha-1,3-mannosyltransferase MNN1)
- KTR3 (mannosyltransferase KTR3)
- ALG6 (dolichyl-P-Glc:Man(9)GlcNAc(2)-PP-dolichol alpha-1,3-glucosyltransferase)
